Phenotype: small embryonic epiblast
Species: Mus musculus
Database: Mouse Genome Informatics, Mammalian Phenotype annotations of single-gene genotypes
Description: reduced size of the transient structure derived from the inner cell mass which lies above the hypoblast; the epiblast tissue gives rise to the three primary germ layers (ectoderm, definitive endoderm, and mesoderm) and to the extraembryonic mesoderm of the visceral yolk sac, the allantois, and the amnion
Identifier: MP:0011189
Synonyms: reduced epiblast size; small ectoblast; small embryonic ectoderm; small EPI; small primary ectoderm; small primitive ectoderm
Parent terms: is a abnormal embryonic epiblast morphology

Genes whose perturbation gives this phenotype (13):
- Atad3a (ATPase family, AAA domain containing 3A): Atad3a<Gt(E118D03)Wrst>/Atad3a<Gt(E118D03)Wrst> PMID:23372768
- Borcs6 (BLOC-1 related complex subunit 6): Borcs6<tm1.1(KOMP)Vlcg>/Borcs6<tm1.1(KOMP)Vlcg> PMID:35726782
- Chd1 (chromodomain helicase DNA binding protein 1): Chd1<tm1b(KOMP)Rsan>/Chd1<tm1b(KOMP)Rsan> PMID:25480920
- Exosc2 (exosome component 2): Exosc2<em1(IMPC)J>/Exosc2<em1(IMPC)J> PMID:37940010
- Foxd3 (forkhead box D3): Foxd3<tm1Lby>/Foxd3<tm1Lby> PMID:12381664
- Gata6 (GATA binding protein 6): Gata6<tm1Msp>/Gata6<tm1Msp> PMID:9832509
- Mesd (mesoderm development LRP chaperone): Mesd<tm1Bch>/Mesd<tm1Bch> PMID:21337463; Mesd<tm2.1Bch>/Mesd<tm2.1Bch> PMID:24124512; Mesd<tm1Bch>/Mesd<tm2.1Bch> PMID:24124512
- Sall4 (spalt like transcription factor 4): Sall4<Gt(W097E01)Flo>/Sall4<Gt(W097E01)Flo> PMID:18781635
- Taf10 (TATA-box binding protein associated factor 10): Taf10<tm1.1Lzt>/Taf10<tm1.1Lzt> PMID:12773572
- Taf13 (TATA-box binding protein associated factor 13): Taf13<em1(IMPC)J>/Taf13<em1(IMPC)J> PMID:38593904
- Tfap2c (transcription factor AP-2, gamma): Tfap2c<tm1Will>/Tfap2c<tm1Will> PMID:12015300
- Trim59 (tripartite motif-containing 59): Trim59<tm1Ryag>/Trim59<tm1Ryag> PMID:29467473
- Zwint (ZW10 interactor): Zwint<em1(IMPC)J>/Zwint<em1(IMPC)J>
